GO term: positive regulation of glomerular mesangial cell proliferation
Species: Rattus norvegicus
Database: Gene Ontology annotations
Description: Any process that increases the frequency, rate or extent of glomerular mesangial cell proliferation.
Identifier: GO:0072126
Parent terms: is a regulation of glomerular mesangial cell proliferation; is a positive regulation of cell proliferation involved in kidney development
Regulates: positively regulates glomerular mesangial cell proliferation
Child terms with annotated genes: positive regulation of glomerular metanephric mesangial cell proliferation (1)
Aspect: biological process
Evidence codes: IMP mutant phenotype; ISO sequence orthology; ISS sequence or structural similarity

Genes annotated directly (8):
- C3 (complement C3): involved in, IMP PMID:30256128
- C3ar1 (complement C3a receptor 1): involved in, IMP PMID:23713944
- Cflar (CASP8 and FADD-like apoptosis regulator): involved in, IMP PMID:24691542
- Il6r (interleukin 6 receptor): involved in, ISO
- Itgb3 (integrin subunit beta 3): involved in, IMP PMID:20135641
- Pdgfb (platelet derived growth factor subunit B): involved in, ISS; ISO
- Pdgfd (platelet derived growth factor D): involved in, IMP PMID:12937299
- Serpinb7 (serpin family B member 7): involved in, IMP PMID:21945418

Further genes annotated to more specific terms (1):
- Egr1 (early growth response 1)
